# Hypoplastic scapulae

Organism: Homo sapiens
Source: DisGeNET, all sources
Class: Finding

Score 0.1 to 0.3 (18):
ACTB, RUNX2, COL2A1, COL11A1, COL11A2, FGFR1, FLNA, INPPL1, SOX9, TBX15, TBX3, TRIP11, SLC35D1, DYM, WDR35, GNPTAB, GSC, RSPO2

UMLS: C1846434
